Organism: Homo sapiens
Source: Enrichr library MAGMA Drugs and Diseases
Set type: genes mapped to variants associated with a trait
Resource: https://github.com/nybell/drugsets/tree/main/DATA/GENESETS

Genes (146):
- ABCB1 (ATP binding cassette subfamily B member 1)
- ABCC1 (ATP binding cassette subfamily C member 1 (ABCC1 blood group))
- ABCC2 (ATP binding cassette subfamily C member 2)
- ABCC3 (ATP binding cassette subfamily C member 3)
- ABCC4 (ATP binding cassette subfamily C member 4 (PEL blood group))
- ACSS2 (acyl-CoA synthetase short chain family member 2)
- ACYP2 (acylphosphatase 2)
- ADH1C (alcohol dehydrogenase 1C (class I), gamma polypeptide)
- AKT1 (AKT serine/threonine kinase 1)
- ALDH1A1 (aldehyde dehydrogenase 1 family member A1)
- ALK (ALK receptor tyrosine kinase)
- ALOX15 (arachidonate 15-lipoxygenase)
- ANPEP (alanyl aminopeptidase, membrane)
- APEX1 (apurinic/apyrimidinic endodeoxyribonuclease 1)
- AQP9 (aquaporin 9)
- ATM (ATM serine/threonine kinase)
- ATP7B (ATPase copper transporting beta)
- ATR (ATR checkpoint kinase)
- AURKA (aurora kinase A)
- BAX (BCL2 associated X, apoptosis regulator)
- BCL2 (BCL2 apoptosis regulator)
- BIRC7 (baculoviral IAP repeat containing 7)
- BRCA1 (BRCA1 DNA repair associated)
- BRCA2 (BRCA2 DNA repair associated)
- CBX1 (chromobox 1)
- CDC25C (cell division cycle 25C)
- CDH17 (cadherin 17)
- CHEK1 (checkpoint kinase 1)
- CMPK1 (cytidine/uridine monophosphate kinase 1)
- COMT (catechol-O-methyltransferase)
- CSNK2A3 (casein kinase 2 alpha 3)
- CXCR4 (C-X-C motif chemokine receptor 4)
- CYP2E1 (cytochrome P450 family 2 subfamily E member 1)
- CYP3A4 (cytochrome P450 family 3 subfamily A member 4)
- DCBLD1 (discoidin, CUB and LCCL domain containing 1)
- DDIT3 (DNA damage inducible transcript 3)
- DFFB (DNA fragmentation factor subunit beta)
- DNMT1 (DNA methyltransferase 1)
- DRAM1 (DNA damage regulated autophagy modulator 1)
- E2F1 (E2F transcription factor 1)
- EGFR (epidermal growth factor receptor)
- EHMT2 (euchromatic histone lysine methyltransferase 2)
- EIF3A (eukaryotic translation initiation factor 3 subunit A)
- EPHX1 (epoxide hydrolase 1)
- ERBB2 (erb-b2 receptor tyrosine kinase 2)
- ERCC1 (ERCC excision repair 1, endonuclease non-catalytic subunit)
- ERCC2 (ERCC excision repair 2, TFIIH core complex helicase subunit)
- ERCC4 (ERCC excision repair 4, endonuclease catalytic subunit)
- ERCC6 (ERCC excision repair 6, chromatin remodeling factor)
- ESR1 (estrogen receptor 1)
- FANCA (FA complementation group A)
- FANCC (FA complementation group C)
- FAS (Fas cell surface death receptor)
- FGFR1 (fibroblast growth factor receptor 1)
- FGFR3 (fibroblast growth factor receptor 3)
- FXN (frataxin)
- G6PD (glucose-6-phosphate dehydrogenase)
- GABPA (GA binding protein transcription factor subunit alpha)
- GADD45A (growth arrest and DNA damage inducible alpha)
- GALNT14 (polypeptide N-acetylgalactosaminyltransferase 14)
- GALNT18 (polypeptide N-acetylgalactosaminyltransferase 18)
- GCLC (glutamate-cysteine ligase catalytic subunit)
- GCLM (glutamate-cysteine ligase modifier subunit)
- GNAS (GNAS complex locus)
- GPX5 (glutathione peroxidase 5)
- GRP (gastrin releasing peptide)
- GSTA1 (glutathione S-transferase alpha 1)
- GSTP1 (glutathione S-transferase pi 1)
- GSTT1 (glutathione S-transferase theta 1)
- H2AC25 (H2A clustered histone 25)
- HEXB (hexosaminidase subunit beta)
- HMGB1 (high mobility group box 1)
- HPGD (15-hydroxyprostaglandin dehydrogenase)
- HSD17B10 (hydroxysteroid 17-beta dehydrogenase 10)
- HSPA4 (heat shock protein family A (Hsp70) member 4)
- HSPA8 (heat shock protein family A (Hsp70) member 8)
- HTR4 (5-hydroxytryptamine receptor 4)
- IDH1 (isocitrate dehydrogenase (NADP(+)) 1)
- IFNG (interferon gamma)
- IL6 (interleukin 6)
- KAT2A (lysine acetyltransferase 2A)
- KDM4E (lysine demethylase 4E)
- KRAS (KRas proto-oncogene, GTPase)
- KRT20 (keratin 20)
- LIF (LIF interleukin 6 family cytokine)
- LIG3 (DNA ligase 3)
- LRP2 (LDL receptor related protein 2)
- MAP3K1 (mitogen-activated protein kinase kinase kinase 1)
- MAPT (microtubule associated protein tau)
- MDH2 (malate dehydrogenase 2)
- MDM2 (MDM2 proto-oncogene)
- MGMT (O-6-methylguanine-DNA methyltransferase)
- MLLT3 (MLLT3 super elongation complex subunit)
- MPHOSPH8 (M-phase phosphoprotein 8)
- MT1F (metallothionein 1F)
- MT1H (metallothionein 1H)
- MTHFR (methylenetetrahydrofolate reductase)
- MTR (5-methyltetrahydrofolate-homocysteine methyltransferase)
- MUTYH (mutY DNA glycosylase)
- MYC (MYC proto-oncogene, bHLH transcription factor)
- MYCN (MYCN proto-oncogene, bHLH transcription factor)
- NAT2 (N-acetyltransferase 2)
- NF2 (NF2, moesin-ezrin-radixin like (MERLIN) tumor suppressor)
- NFE2L2 (NFE2 like bZIP transcription factor 2)
- NQO1 (NAD(P)H quinone dehydrogenase 1)
- NR1I2 (nuclear receptor subfamily 1 group I member 2)
- NRAS (NRAS proto-oncogene, GTPase)
- NRG1 (neuregulin 1)
- NTRK2 (neurotrophic receptor tyrosine kinase 2)
- OTOS (otospiralin)
- PIK3CA (phosphatidylinositol-4,5-bisphosphate 3-kinase catalytic subunit alpha)
- PLAU (plasminogen activator, urokinase)
- POLR1G (RNA polymerase I subunit G)
- PPP1R13L (protein phosphatase 1 regulatory subunit 13 like)
- PRL (prolactin)
- PTEN (phosphatase and tensin homolog)
- RAD52 (RAD52 DNA repair protein)
- RAF1 (Raf-1 proto-oncogene, serine/threonine kinase)
- RARS1 (arginyl-tRNA synthetase 1)
- RB1 (RB transcriptional corepressor 1)
- RECQL (RecQ like helicase)
- REV1 (REV1 DNA directed polymerase)
- REV3L (REV3 like, DNA directed polymerase zeta catalytic subunit)
- RGS4 (regulator of G protein signaling 4)
- RRM1 (ribonucleotide reductase catalytic subunit M1)
- SLC16A5 (solute carrier family 16 member 5)
- SLC19A1 (solute carrier family 19 member 1)
- SLC22A2 (solute carrier family 22 member 2)
- SLC31A1 (solute carrier family 31 member 1)
- SMAD4 (SMAD family member 4)
- SMARCA4 (SWI/SNF related BAF chromatin remodeling complex subunit ATPase 4)
- SRC (SRC proto-oncogene, non-receptor tyrosine kinase)
- STAT1 (signal transducer and activator of transcription 1)
- STK11 (serine/threonine kinase 11)
- TGM2 (transglutaminase 2)
- TOP1 (DNA topoisomerase I)
- TP53 (tumor protein p53)
- TP73 (tumor protein p73)
- TPMT (thiopurine S-methyltransferase)
- TYMS (thymidylate synthetase)
- UBE2I (ubiquitin conjugating enzyme E2 I)
- VEGFA (vascular endothelial growth factor A)
- XIAP (X-linked inhibitor of apoptosis)
- XPC (XPC complex subunit, DNA damage recognition and repair factor)
- XRCC1 (X-ray repair cross complementing 1)
- XRCC5 (X-ray repair cross complementing 5)

Gene set: Bladder Cancer
